Disease: autosomal dominant intellectual developmental disorder 38
Species: Drosophila melanogaster
Database: Alliance of Genome Resources disease annotations
Description: An autosomal dominant intellectual developmental disorder that has material basis in an autosomal dominant mutation of the EEF1A2 gene on chromosome 20q13.33.
Identifier: DOID:0070068
Synonyms: autosomal dominant mental retardation 38; autosomal dominant non-syndromic intellectual disability 38; INTELLECTUAL DISABILITY, AUTOSOMAL DOMINANT 38; MRD38; PRELDS; psychomotor retardation, epilepsy, and language disability syndrome
Parent terms: is a autosomal dominant intellectual developmental disorder
Evidence codes: IEA electronic annotation

Associated genes (2):
- eEF1alpha1 (eukaryotic translation elongation factor 1 alpha 1): implicated via orthology, IEA based on EEF1A2 (Hsa), Eef1a2 (Mmu)
- eEF1alpha2 (eukaryotic translation elongation factor 1 alpha 2): implicated via orthology, IEA based on EEF1A2 (Hsa), Eef1a2 (Mmu)
